Structure: heart (part 2 of 12)
Species: Mus musculus
Database: Alliance of Genome Resources curated wild-type expression
Identifier: EMAPA:16105
Parent terms: is a organ; part of cardiovascular system; part of heart and pericardium
Child terms with annotated genes: cardiogenic plate (55); heart mesentery (34); primitive heart tube (579); sinus venosus (91); bulbus cordis (61); common atrial chamber (143); outflow tract (396); primitive ventricle (321); atrioventricular canal (202); heart atrium (1369); bulboventricular groove (4); endocardial cushion (222); heart ventricle (1559); bulboventricular region (14); bulbar cushion (11); endocardial tissue (62); heart valve (393); aortic sinus (1); endocardial tube (77); endocardial lining (261); cardiac jelly (12); cardiac muscle tissue (631); coronary vascular plexus (6); heart blood vessel (71); heart septum (148); impulse conducting system (40); heart mesenchyme (37); cardiac fibrous skeleton (1); cardiac interstitium (8); heart valve primordium (9); heart endothelium (29); secondary heart field (74); heart apex (21); primary heart field (14); heart trabecula (119); atrioventricular sulcus (10)
Aspect: anatomical structure
Further genes annotated only to more specific terms: 370

Genes expressed here, continued:
- Atxn7: (TS25, immunohistochemistry) PMID:12039035; (TS28, western) PMID:12039035; 4 more
- Aurka (aurora kinase A): (TS26, RT-PCR) PMID:27694478; (TS27, RT-PCR) PMID:27694478
- Aurkb: (TS22, RT-PCR) PMID:32523954; (TS28, RT-PCR) PMID:32523954; 5 more
- Aurkc: (TS28, northern)
- Auts2: (TS22, RNA in situ) PMID:14681479
- Aven (apoptosis, caspase activation inhibitor): (TS28, RT-PCR) PMID:12971998
- Avp: (TS22, RNA in situ) PMID:14681479
- Avpr1a: (TS28, RT-PCR)
- Avpr1b: (TS28, RT-PCR)
- Avpr2: (TS17, RNA in situ) PMID:26238476
- Axin1: (TS28, northern) PMID:9230313; (TS28, RT-PCR) PMID:9230313; 1 more
- Axin2: (TS17, RT-PCR) PMID:29859889; (TS23, RNA in situ) PMID:21267068; 1 more
- Axl: (TS28, knock-in reporter); (TS28, northern) PMID:7784083; 1 more
- AY036118: (TS28, RT-PCR) PMID:11740862
- AY074887: (TS28, western) PMID:16963447; (TS20, immunohistochemistry) PMID:16963447; 1 more
- AY339874: (TS28, northern) PMID:15526289
- Aym1: (TS28, RT-PCR) PMID:15531368
- Azgp1: (TS28, RT-PCR)
- B130002B16Rik (Riken cDNA B130002B16 gene): (TS26, RT-PCR) PMID:23515577; (TS28, RT-PCR) PMID:23515577
- B230210A14Rik: (TS22, RT-PCR) PMID:24375461; (TS26, RT-PCR) PMID:24375461; 1 more
- B3galnt1: (TS21, RT-PCR) PMID:17431699; (TS28, RT-PCR); 1 more
- B3galt2: (TS28, RT-PCR); (TS28, knock-in reporter)
- B3galt4: (TS28, RT-PCR) PMID:15112104
- B3galt5: (TS17, RNA in situ) PMID:12466854
- B3gnt2: (TS28, RT-PCR); (TS28, northern) PMID:11210191
- B3gnt3: (TS28, RT-PCR)
- B3gnt5: (TS22, RT-PCR) PMID:37067297
- B4galnt1: (TS28, northern) PMID:7558008
- B4galt1: (TS28, northern) PMID:11145975
- B4galt3: (TS28, northern) PMID:11145975
- B4galt5: (TS22, RNA in situ) PMID:14681479; (TS28, northern) PMID:11145975
- B830012L14Rik: (TS26, northern) PMID:21706278; (TS26, RT-PCR) PMID:21706278; 5 more
- B930083L10Rik: (TS22, RT-PCR) PMID:24375461; (TS26, RT-PCR) PMID:24375461; 1 more
- Baalc: (TS14, immunohistochemistry) PMID:15749074
- Bace2 (beta-site APP-cleaving enzyme 2): (TS22, RNA in situ) PMID:14681479; (TS17, RNA in situ) PMID:12466854; 2 more
- Bach1: (TS28, knock-in reporter) PMID:24194600; (TS28, RT-PCR) PMID:12466854; 5 more
- Bad: (TS28, RT-PCR)
- Bag1: (TS28, RT-PCR)
- Bag3: (TS28, knock-in reporter) PMID:24194600
- Baiap2: (TS20, RT-PCR) PMID:16870172
- Bak1: (TS17, RNA in situ) PMID:29775594; (TS28, RNase protection) PMID:11278671; 1 more
- Bambi (BMP and activin membrane-bound inhibitor): (TS22, RNA in situ) PMID:14681479; (TS24, RT-PCR) PMID:11165491
- Banp: (TS28, northern) PMID:10940556
- Barhl1: (TS15, RNA in situ) PMID:20059953; (TS15, RNA in situ) PMID:24146773; 2 more
- Barx2: (TS17, RNA in situ) PMID:20059953
- Basp1: (TS23, immunohistochemistry) PMID:14701728
- Bax (BCL2-associated X protein): (TS28, RT-PCR); (TS26, western) PMID:18037375; 3 more
- Baz1b: (TS28, northern) PMID:9858827
- BB283400: (TS28, RT-PCR) PMID:28819115
- Bbs10 (Bardet-Biedl syndrome 10): (TS28, knock-in reporter) PMID:24194600
- Bbs4: (TS28, knock-in reporter) PMID:24194600
- Bbx: (TS17, RNA in situ) PMID:20059953
- BC024929: (TS22, RT-PCR) PMID:24375461; (TS19, RT-PCR) PMID:24375461; 1 more
- BC049716: (TS22, RT-PCR) PMID:24375461; (TS26, RT-PCR) PMID:24375461; 1 more
- BC106175: (TS28, RT-PCR) PMID:12652657
- Bcam: (TS28, northern) PMID:10630290
- Bcar1 (breast cancer anti-estrogen resistance 1): (TS28, RT-PCR); (TS28, RT-PCR) PMID:16687575
- Bcas3: (TS28, immunohistochemistry) PMID:16099728; (TS12, RNA in situ) PMID:16099728; 4 more
- Bcat2: (TS22, RNA in situ) PMID:14681479
- Bckdha: (TS22, RNA in situ) PMID:14681479; (TS28, RT-PCR) PMID:36927960
- Bckdhb: (TS22, RNA in situ) PMID:14681479
- Bckdk (branched chain ketoacid dehydrogenase kinase): (TS28, western) PMID:9611264; (TS28, RT-PCR) PMID:9611264
- Bcl10: (TS23, RNA in situ) PMID:10187770; (TS28, northern) PMID:10187815
- Bcl11a: (TS28, RT-PCR) PMID:10744719; (TS28, RT-PCR) PMID:10757802
- Bcl2: (TS23, nuclease S1) PMID:7607090; (TS28, RT-PCR) PMID:8466531; 2 more
- Bcl2a1a: (TS23, RT-PCR) PMID:8952545; (TS25, RT-PCR) PMID:8952545; 4 more
- Bcl2l1: (TS21, RT-PCR) PMID:8952545; (TS23, RT-PCR) PMID:8952545; 11 more
- Bcl2l10: (TS23, RT-PCR) PMID:9829980; (TS23, RNA in situ) PMID:9829980; 2 more
- Bcl6: (TS28, northern) PMID:9642131; (TS28, northern) PMID:7478591; 1 more
- Bcl6b: (TS28, northern) PMID:9632807
- Bcl7b: (TS28, knock-in reporter) PMID:24194600
- Bco1: (TS22, RNA in situ) PMID:14681479; (TS28, northern) PMID:11092891
- Bcor: (TS28, RT-PCR) PMID:17344103; (TS28, northern) PMID:17344103
- Bcr: (TS28, RT-PCR) PMID:14614146
- Bcs1l: (TS21, immunohistochemistry) PMID:17049929; (TS25, immunohistochemistry) PMID:17049929; 6 more
- Bdkrb1: (TS28, RT-PCR)
- BE135129: (TS28, RT-PCR) PMID:15112104
- Betalinc1: (TS23, RT-PCR) PMID:26944677
- Bex3: (TS21, RNA in situ) PMID:33100228
- Bex4: (TS21, RNA in situ) PMID:33100228
- Bglap3: (TS28, RT-PCR) PMID:31202927
- Bgn: (TS28, northern) PMID:8595907; (TS28, northern) PMID:11152695
- Bhlhe40: (TS28, northern) PMID:17502421; (TS28, knock-in reporter) PMID:24194600; 2 more
- Bhlhe41: (TS13, RNA in situ) PMID:12175508; (TS28, western) PMID:30988352; 1 more
- Bicc1: (TS28, northern) PMID:12682776; (TS28, northern) PMID:11231089
- Bicd1: (TS28, northern) PMID:9367685
- Bicral: (TS22, RNA in situ) PMID:14681479
- Bid: (TS28, western) PMID:18037375; (TS26, northern) PMID:9721221; 3 more
- Bik: (TS28, northern) PMID:9525867
- Bin1: (TS17, RNA in situ) PMID:19633357; (TS28, western) PMID:23715556; 2 more
- Birc5: (TS22, RNA in situ) PMID:14681479; (TS27, RT-PCR) PMID:36877136; 1 more
- Birc6: (TS28, northern) PMID:9628897
- Blm: (TS28, northern) PMID:9808625
- Blnk: (TS28, northern) PMID:9683264
- Bltp1: (TS28, knock-in reporter) PMID:24194600
- Bmal1: (TS28, northern) PMID:9704006; (TS28, RT-PCR) PMID:35149920; 2 more
- Bmi1: (TS28, RT-PCR) PMID:41666193; (TS28, western) PMID:9571155; 2 more
- Bmp1: (TS13, RNA in situ) PMID:10331975
- Bmp10: (TS23, RT-PCR) PMID:23314057; (TS19, RNA in situ) PMID:11238910; 5 more
- Bmp2: (TS20, RT-PCR) PMID:21839733; (TS17, RNA in situ) PMID:19393343; 15 more
- Bmp3: (TS28, northern) PMID:1460021
- Bmp4: (TS17, RNA in situ) PMID:26238476; (TS17, RNA in situ) PMID:1893873; 21 more
- Bmp5: (TS20, RNA in situ) PMID:7958439; (TS28, northern) PMID:7958439; 7 more
- Bmp6: (TS27, northern) PMID:2734307; (TS20, northern) PMID:2734307; 2 more
- Bmp7: (TS17, RNA in situ) PMID:19393343; (TS24, RT-PCR) PMID:26979619; 18 more
- Bmp8a: (TS28, RT-PCR)
- Bmper: (TS15, knock-in reporter) PMID:18789316; (TS28, northern) PMID:12897139; 2 more
- Bmpr1a (bone morphogenetic protein receptor, type 1A): (TS20, RNA in situ) PMID:7750489; (TS17, RNA in situ) PMID:19393343; 5 more
- Bmpr1b: (TS14, RNA in situ) PMID:19393343; (TS15, RNA in situ) PMID:19393343; 2 more
- Bmpr2: (TS14, RNA in situ) PMID:19393343; (TS13, RNA in situ) PMID:19393343; 1 more
- Bmx: (TS28, RT-PCR) PMID:9373244; (TS20, RNA in situ) PMID:11382770; 3 more
- Bnc1: (TS15, RNA in situ) PMID:20059953; (TS17, RNA in situ) PMID:20059953; 1 more
- Bnip3: (TS26, western) PMID:40025034; (TS28, RT-PCR) PMID:31202927
- Bnip3l: (TS19, RT-PCR) PMID:40602408; (TS28, RT-PCR) PMID:40602408; 5 more
- Bola1: (TS28, knock-in reporter) PMID:24194600
- Borcs5: (TS26, western) PMID:32553155
- Borcs6: (TS28, knock-in reporter) PMID:24194600
- Borcs8: (TS28, knock-in reporter) PMID:24194600
- Bpgm: (TS25, RT-PCR) PMID:27215380
- Braf: (TS26, RNA in situ) PMID:28973166; (TS28, western) PMID:28973166; 2 more
- Brca1: (TS27, RT-PCR) PMID:27694478; (TS13, RT-PCR) PMID:24913804; 3 more
- Brca2: (TS28, RT-PCR); (TS13, RT-PCR) PMID:24913804; 1 more
- Brd8: (TS20, RT-PCR) PMID:16870172
- Brk1: (TS28, northern) PMID:20861187; (TS21, knock-in reporter) PMID:20861187
- Brms1: (TS28, knock-in reporter) PMID:24194600
- Brpf1: (TS20, knock-in reporter) PMID:24646517; (TS25, knock-in reporter) PMID:24646517
- Brsk1: (TS28, northern) PMID:19648910
- Brwd1: (TS28, RT-PCR) PMID:12466854; (TS17, RNA in situ) PMID:12466854; 4 more
- Btbd1: (TS28, knock-in reporter) PMID:24194600
- Btbd18: (TS28, RT-PCR) PMID:28292424
- Btbd3: (TS28, knock-in reporter) PMID:24194600
- Btbd8 (BTB domain containing 8): (TS28, RT-PCR) PMID:29262337
- Btc: (TS28, RT-PCR) PMID:18069687
- Btf3l4: (TS22, RNA in situ) PMID:14681479
- Btg2: (TS27, northern); (TS28, knock-in reporter) PMID:24194600
- Btg3: (TS22, RNA in situ) PMID:14681479; (TS28, RT-PCR) PMID:19234306; 2 more
- Btrc: (TS28, knock-in reporter) PMID:24194600
- Bub1: (TS28, RT-PCR) PMID:8842733; (TS27, RT-PCR) PMID:27694478; 3 more
- Bub1b: (TS27, RT-PCR) PMID:27694478; (TS22, RNA in situ) PMID:14681479; 1 more
- Bysl: (TS28, RT-PCR) PMID:17242206
- Bzw2: (TS28, knock-in reporter) PMID:24194600
- C030029H13Rik: (TS28, RT-PCR) PMID:16901643
- C030037D09Rik: (TS28, RT-PCR) PMID:29716997
- C1qb: (TS28, knock-in reporter) PMID:24194600
- C1ql1: (TS28, RT-PCR) PMID:20525073
- C1ql2: (TS28, RT-PCR) PMID:20525073
- C1ql3: (TS28, RT-PCR) PMID:20525073; (TS28, RT-PCR) PMID:21378161
- C1ql4: (TS28, RT-PCR) PMID:20525073
- C1qtnf5 (C1q and tumor necrosis factor related protein 5): (TS28, RT-PCR) PMID:17122142
- C1qtnf9: (TS28, RT-PCR) PMID:18787108
- C2cd2: (TS28, RT-PCR) PMID:12466854; (TS17, RNA in situ) PMID:12466854
- C2cd3: (TS19, western) PMID:34211969
- C920021L13Rik: (TS28, RT-PCR) PMID:29716997
- Ca10: (TS16, immunohistochemistry) PMID:12531530; (TS22, RNA in situ) PMID:14681479; 2 more
- Ca11 (carbonic anhydrase 11): (TS24, immunohistochemistry) PMID:12531530; (TS28, northern) PMID:12531530; 1 more
- Ca12: (TS22, RNA in situ) PMID:14681479
- Ca15: (TS22, RNA in situ) PMID:14681479
- Ca2: (TS22, RNA in situ) PMID:14681479; (TS17, immunohistochemistry) PMID:9084825
- Ca3: (TS22, RNA in situ) PMID:14681479; (TS28, RT-PCR) PMID:31202927
- Ca4: (TS15, RNA in situ) PMID:17462595
- Ca8: (TS24, immunohistochemistry) PMID:12531530; (TS16, immunohistochemistry) PMID:12531530; 4 more
- Cab39l: (TS28, knock-in reporter) PMID:24194600
- Cabin1: (TS21, RT-PCR) PMID:17198697; (TS24, RT-PCR) PMID:17198697
- Cables1: (TS28, northern) PMID:10896159
- Cacna1a: (TS27, RT-PCR) PMID:16985003; (TS28, RT-PCR) PMID:16985003; 1 more
- Cacna1b: (TS27, RT-PCR) PMID:16985003; (TS25, RT-PCR) PMID:16985003
- Cacna1c: (TS20, RT-PCR) PMID:12900400; (TS20, RT-PCR) PMID:36877136; 31 more
- Cacna1d: (TS28, western) PMID:23715556; (TS27, RT-PCR) PMID:16985003; 14 more
- Cacna1e: (TS27, RT-PCR) PMID:16985003; (TS25, RT-PCR) PMID:16985003; 1 more
- Cacna1g: (TS28, RT-PCR) PMID:16985003; (TS20, RT-PCR) PMID:12900400; 7 more
- Cacna1h: (TS27, RT-PCR) PMID:16985003; (TS20, RNA in situ) PMID:12060068; 6 more
- Cacna1s (calcium channel, voltage-dependent, L type, alpha 1S subunit): (TS20, RT-PCR) PMID:12900400; (TS15, RT-PCR) PMID:12900400; 3 more
- Cacna2d1: (TS17, immunohistochemistry) PMID:29288665
- Cacna2d2: (TS27, RT-PCR) PMID:16985003; (TS28, RT-PCR) PMID:16985003; 1 more
- Cacna2d3: (TS28, RT-PCR) PMID:16985003; (TS28, RT-PCR); 2 more
- Cacnb1: (TS25, RT-PCR) PMID:16985003; (TS28, RT-PCR) PMID:16985003; 1 more
- Cacnb2: (TS27, western) PMID:19723630; (TS27, RT-PCR) PMID:16985003; 13 more
- Cacnb3: (TS22, western) PMID:19723630; (TS25, RT-PCR) PMID:16985003; 4 more
- Cacnb4: (TS25, RT-PCR) PMID:16985003; (TS23, immunohistochemistry) PMID:15108317; 5 more
- Cacng1: (TS28, RT-PCR) PMID:16985003; (TS25, RT-PCR) PMID:16985003
- Cacng4: (TS25, RT-PCR) PMID:16985003; (TS28, RT-PCR) PMID:16985003; 2 more
- Cacng6: (TS25, RT-PCR) PMID:16985003; (TS28, RT-PCR) PMID:16985003; 2 more
- Cadm1: (TS28, RT-PCR) PMID:31202927; (TS28, western) PMID:15862624
- Cadm3: (TS28, northern) PMID:15893517; (TS20, RNA in situ) PMID:15939374; 1 more
- Cadps2: (TS28, RT-PCR) PMID:17428348
- Calca: (TS25, RT-PCR) PMID:19062206; (TS27, RT-PCR) PMID:19062206; 1 more
- Calcb: (TS22, RNA in situ) PMID:14681479; (TS25, RT-PCR) PMID:19062206; 1 more
- Calcr: (TS28, RT-PCR)
- Cald1 (caldesmon 1): (TS24, RT-PCR) PMID:20833366
- Calm1: (TS22, RNA in situ) PMID:14681479
- Calm2: (TS22, RNA in situ) PMID:14681479
- Calm3: (TS22, RNA in situ) PMID:14681479
- Calr: (TS28, western) PMID:20015956; (TS26, western) PMID:20015956
- Calu: (TS27, RT-PCR) PMID:9218460; (TS27, western) PMID:22178608; 8 more
- Camk1: (TS28, knock-in reporter) PMID:24194600
- Camk1g: (TS28, northern) PMID:12637513
- Camk2a: (TS23, RNA in situ) PMID:21267068; (TS28, RT-PCR)
- Camk2b: (TS28, RT-PCR)
- Camk2d: (TS28, western) PMID:21737792; (TS24, RT-PCR) PMID:40602408; 3 more
- Camk2g (calcium/calmodulin-dependent protein kinase II gamma): (TS27, RT-PCR) PMID:40602408; (TS24, immunohistochemistry) PMID:40602408; 4 more
- Camk2n1: (TS28, RT-PCR) PMID:20693275
- Camk2n1os: (TS28, RT-PCR) PMID:20693275
- Camp: (TS28, RT-PCR) PMID:9148921
- Canx: (TS27, RT-PCR) PMID:18528784; (TS27, western) PMID:25332179; 1 more
- Cap2: (TS16, RNA in situ) PMID:17286962; (TS13, RNA in situ) PMID:18246200; 2 more
- Capn2: (TS17, RNA in situ) PMID:18415939; (TS13, RNA in situ) PMID:18415939
- Capn3: (TS28, RT-PCR) PMID:10330145; (TS28, RT-PCR) PMID:10607827
- Capn6: (TS19, RNA in situ) PMID:10559499; (TS17, knock-in reporter) PMID:23935533; 1 more
- Capn7: (TS28, knock-in reporter); (TS28, RT-PCR)
- Capzb: (TS26, RT-PCR) PMID:19075228; (TS28, RT-PCR) PMID:19075228; 2 more
- Carf: (TS28, knock-in reporter) PMID:24194600
- Carm1: (TS17, RNA in situ) PMID:35736367; (TS13, RNA in situ) PMID:19598128; 2 more
- Carmn: (TS28, knock-in reporter) PMID:34694145
- Carnmt1: (TS28, RT-PCR) PMID:37612136
- Cars1: (TS22, RNA in situ) PMID:14681479
- Casc3: (TS19, knock-in reporter) PMID:27780844
- Cask: (TS27, RT-PCR) PMID:19075228; (TS26, RT-PCR) PMID:19075228; 2 more
- Casp12 (caspase 12): (TS28, knock-in reporter); (TS28, RT-PCR)
- Casp2: (TS28, RT-PCR) PMID:8087842; (TS28, RT-PCR)
- Casp3: (TS13, immunohistochemistry) PMID:30297694; (TS19, immunohistochemistry) PMID:15169892; 19 more
- Casp4: (TS28, RT-PCR) PMID:27914912
- Casp6: (TS23, RNA in situ) PMID:21267068
- Casp8: (TS28, northern) PMID:9654089; (TS28, northern) PMID:9837723; 1 more
- Casp9: (TS28, northern) PMID:9708736; (TS28, western) PMID:21352494; 2 more
- Casq1: (TS28, northern) PMID:9795116; (TS26, RT-PCR) PMID:39682078; 1 more
- Casq2: (TS28, RT-PCR) PMID:15777620; (TS28, knock-in reporter) PMID:24194600; 10 more
- Casz1: (TS12, RNA in situ) PMID:12351199; (TS20, RT-PCR) PMID:25190801; 6 more
- Cat: (TS26, RT-PCR) PMID:32152094; (TS28, RT-PCR) PMID:32152094; 1 more
- Catsper1au (Catsper1 antisense upstream transcript): (TS28, RT-PCR) PMID:29042633
- Cav3: (TS23, western) PMID:20139895; (TS28, western) PMID:20139895; 4 more
- Cavin2: (TS27, RT-PCR) PMID:18332105; (TS17, RT-PCR) PMID:18332105; 7 more
- Cavin4: (TS25, RT-PCR) PMID:18332105; (TS28, northern) PMID:18332105; 6 more
- Cbfa2t3: (TS28, northern) PMID:10022820
- Cbfb (core binding factor beta): (TS28, northern) PMID:7862157; (TS22, RNA in situ) PMID:14681479
- Cblc: (TS28, northern) PMID:11162497
- Cbr1: (TS28, RT-PCR) PMID:12466854; (TS22, RNA in situ) PMID:14681479; 1 more
- Cbr2: (TS24, RT-PCR) PMID:17198697; (TS21, RT-PCR) PMID:17198697
- Cbr3: (TS28, RT-PCR) PMID:12466854; (TS17, RNA in situ) PMID:12466854
- Cbs: (TS17, RNA in situ) PMID:12466854
- Cbx1: (TS22, RNA in situ) PMID:14681479; (TS28, northern); 2 more
- Cbx2: (TS28, western) PMID:9571155; (TS28, knock-in reporter) PMID:24194600
- Cbx3: (TS28, northern)
- Cbx5: (TS22, RNA in situ) PMID:14681479; (TS28, RT-PCR) PMID:22403008
- Cby1: (TS20, RT-PCR) PMID:17261658; (TS28, RT-PCR) PMID:17261658
- Ccbe1: (TS15, RNA in situ) PMID:22252499; (TS13, RNA in situ) PMID:22252499
- Ccdc117: (TS15, RT-PCR) PMID:30742009
- Ccdc186: (TS27, western) PMID:27293546
- Ccdc28a: (TS28, knock-in reporter) PMID:24194600
- Ccdc50: (TS28, northern) PMID:17503326; (TS28, RT-PCR) PMID:33277610
- Ccdc80: (TS27, northern) PMID:15325258; (TS25, northern) PMID:15325258
- Ccdc88a: (TS28, western) PMID:15882442
- Ccdc89 (coiled-coil domain containing 89): (TS28, RNase protection) PMID:14648848
- Ccdc9b: (TS17, RNA in situ) PMID:19658189; (TS15, RNA in situ) PMID:19658189
- Cck: (TS20, knock-in reporter) PMID:24194600; (TS28, RT-PCR)
- Ccl1 (C-C motif chemokine ligand 1): (TS28, RT-PCR) PMID:12383505
- Ccl2: (TS23, RNA in situ) PMID:21267068
- Ccl27a: (TS28, northern) PMID:10559234
- Ccl9: (TS28, RT-PCR)
- Ccm2: (TS17, RNA in situ) PMID:16455310
- Ccm2l: (TS28, northern) PMID:22898778; (TS17, RNA in situ) PMID:22898778; 1 more
- Ccn1: (TS27, RT-PCR) PMID:27694478; (TS22, RT-PCR) PMID:37067297; 2 more
- Ccn2: (TS20, RNA in situ) PMID:15376321; (TS16, RNA in situ) PMID:15376321; 11 more
- Ccn4: (TS19, RNA in situ) PMID:16870172; (TS17, RNA in situ) PMID:16870172
- Ccn5: (TS22, RT-PCR) PMID:18481203
- Ccna2: (TS23, RT-PCR) PMID:36877136; (TS15, RT-PCR) PMID:11923206; 2 more
- Ccnb1: (TS22, RT-PCR) PMID:27986432; (TS28, RT-PCR); 4 more
- Ccnb1ip1: (TS28, RT-PCR) PMID:17784788
- Ccnd1: (TS27, western) PMID:24123312; (TS27, western) PMID:8945939; 14 more
- Ccnd2: (TS20, RT-PCR) PMID:28164238; (TS22, RNA in situ) PMID:8945475; 8 more
- Ccnd3 (cyclin D3): (TS22, RT-PCR) PMID:30428088; (TS20, western) PMID:8945939; 6 more
- Ccndbp1: (TS28, northern) PMID:9186056; (TS28, RT-PCR)
- Ccne1 (cyclin E1): (TS28, RT-PCR) PMID:41666193; (TS23, RT-PCR) PMID:41666193; 3 more
- Ccne2: (TS27, RT-PCR) PMID:27694478; (TS26, RT-PCR) PMID:27694478
- Ccng1: (TS28, RT-PCR); (TS28, northern) PMID:8626390
- Ccnl2: (TS22, RNA in situ) PMID:14681479
- Ccnq: (TS28, knock-in reporter) PMID:24194600
- Ccnt1 (cyclin T1): (TS25, western) PMID:17459355; (TS27, western) PMID:17459355; 6 more
- Ccnt2 (cyclin T2): (TS28, knock-in reporter) PMID:24194600; (TS28, western) PMID:19364821
- Ccny: (TS28, RT-PCR) PMID:27203244; (TS28, western) PMID:27203244
- Ccnyl1: (TS28, western) PMID:27203244; (TS28, RT-PCR) PMID:27203244
- Ccr1l1: (TS28, RT-PCR)
- Ccr2: (TS28, RT-PCR)
- Ccr5: (TS28, RT-PCR)
- Ccr9 (C-C motif chemokine receptor 9): (TS28, northern) PMID:10229797
- Ccrl2: (TS28, RT-PCR)
- Ccs: (TS28, western) PMID:28973536; (TS27, western) PMID:28973536
- Cct4: (TS28, knock-in reporter) PMID:24194600
- Cct6b: (TS28, RT-PCR) PMID:12383505
- Cct8: (TS17, RNA in situ) PMID:12466854; (TS28, RT-PCR) PMID:12466854
- Cd164: (TS28, northern) PMID:10491205
- Cd2: (TS28, RT-PCR)
- Cd200: (TS28, RT-PCR) PMID:31202927
- Cd22: (TS28, RT-PCR)
- Cd247: (TS28, RT-PCR)
- Cd248: (TS27, immunohistochemistry) PMID:16965941; (TS23, immunohistochemistry) PMID:16965941; 4 more
- Cd24a: (TS17, RT-PCR) PMID:19998061; (TS20, RT-PCR) PMID:19998061; 1 more
- Cd276: (TS28, RT-PCR) PMID:12906861
- Cd2ap: (TS19, immunohistochemistry) PMID:18177421; (TS28, western) PMID:18177421; 2 more
- Cd2bp2: (TS28, western) PMID:26082520; (TS28, RT-PCR) PMID:26082520
- Cd320: (TS28, RT-PCR) PMID:15112104
- Cd34: (TS12, immunohistochemistry) PMID:7528578
- Cd36: (TS28, RT-PCR) PMID:39195232; (TS26, RT-PCR) PMID:39195232
- Cd38: (TS28, RT-PCR); (TS22, RNA in situ) PMID:14681479
- Cd4: (TS28, RT-PCR)
- Cd40: (TS28, RT-PCR)
- Cd44: (TS19, western) PMID:7507029; (TS20, western) PMID:7507029; 4 more
- Cd47: (TS28, RT-PCR)
- Cd53: (TS28, RT-PCR)
- Cd55: (TS28, RT-PCR)
- Cd59a: (TS28, northern) PMID:11471050; (TS28, RT-PCR) PMID:11471050
- Cd59b: (TS28, northern) PMID:11471050; (TS28, RT-PCR) PMID:11471050
- Cd7: (TS28, RT-PCR)
- Cd79b: (TS28, RT-PCR)
- Cd81: (TS22, RT-PCR) PMID:20168089; (TS22, RNA in situ) PMID:14681479
- Cd8a: (TS28, RT-PCR)
- Cd8b1: (TS28, RT-PCR)
- Cd9: (TS28, western) PMID:8838570
- Cd99: (TS28, northern) PMID:15978751
- Cd99l2: (TS28, RNA in situ) PMID:12706889; (TS28, RT-PCR) PMID:12706889; 2 more
- Cda: (TS22, RNA in situ) PMID:14681479
- Cdc14a (CDC14 cell division cycle 14A): (TS28, knock-in reporter) PMID:24194600; (TS22, RNA in situ) PMID:14681479
- Cdc25a: (TS28, northern) PMID:7635051; (TS17, RNA in situ) PMID:7635051; 1 more
- Cdc25c: (TS28, RT-PCR) PMID:36675024
- Cdc34: (TS28, knock-in reporter) PMID:24194600
- Cdc42: (TS22, western) PMID:27986432; (TS27, immunohistochemistry) PMID:31410202; 6 more
- Cdc45: (TS15, RT-PCR) PMID:10024240; (TS16, RT-PCR) PMID:15778864; 3 more
- Cdc6: (TS26, western) PMID:27694478; (TS27, western) PMID:27694478; 3 more
- Cdc7 (cell division cycle 7): (TS26, RT-PCR) PMID:27694478; (TS28, northern) PMID:9722556; 1 more
- Cdc73: (TS28, RT-PCR) PMID:18212049; (TS28, western) PMID:18212049
- Cdca5: (TS28, knock-in reporter) PMID:24194600
- Cdca7: (TS22, RNA in situ) PMID:14681479
- Cdca8: (TS27, RT-PCR) PMID:27694478; (TS26, RT-PCR) PMID:27694478
- Cdh1: (TS22, RNA in situ) PMID:14681479; (TS17, immunohistochemistry) PMID:19097191
- Cdh10: (TS22, RNA in situ) PMID:14681479
- Cdh11: (TS28, northern) PMID:9675053; (TS28, northern) PMID:7750649; 4 more
- Cdh13: (TS22, RNA in situ) PMID:14681479
- Cdh2: (TS22, western) PMID:27986432; (TS22, western) PMID:2762814; 9 more
- Cdh20: (TS22, RNA in situ) PMID:14681479
- Cdh22: (TS28, northern) PMID:10398531
- Cdh23: (TS28, RT-PCR) PMID:11138008
- Cdh3: (TS22, western) PMID:3539943; (TS22, RNA in situ) PMID:14681479; 1 more
- Cdh4: (TS28, northern) PMID:8247017
- Cdh5: (TS25, immunohistochemistry) PMID:28779009; (TS25, immunohistochemistry) PMID:36318802; 22 more
- Cdh6: (TS22, RNA in situ) PMID:14681479
- Cdh8 (cadherin 8): (TS22, RNA in situ) PMID:14681479
- Cdk1 (cyclin dependent kinase 1): (TS22, RNA in situ) PMID:14681479
- Cdk11b (cyclin dependent kinase 11B): (TS28, northern) PMID:2069872
- Cdk13: (TS22, western) PMID:31440507; (TS17, RT-PCR) PMID:39556044; 4 more
- Cdk14: (TS22, RNA in situ) PMID:14681479; (TS28, northern) PMID:9547506
- Cdk2: (TS28, RT-PCR) PMID:41666193; (TS23, RT-PCR) PMID:41666193; 1 more
- Cdk3: (TS20, RNA in situ) PMID:11172011
- Cdk4: (TS20, western) PMID:8945939; (TS24, RT-PCR) PMID:20833366; 5 more
- Cdk5: (TS22, RNA in situ) PMID:14681479; (TS28, RT-PCR)
- Cdk5rap3: (TS28, western) PMID:30635284; (TS28, RT-PCR) PMID:30635284
- Cdk6: (TS17, RNA in situ) PMID:26238476
- Cdk9: (TS26, western) PMID:17459355; (TS23, western) PMID:17459355; 7 more
- Cdkl3: (TS28, RT-PCR) PMID:18412109
- Cdkl5: (TS28, northern) PMID:9721213; (TS28, RT-PCR) PMID:27315173
- Cdkn1a: (TS26, RT-PCR) PMID:35159350; (TS26, RT-PCR) PMID:27694478; 23 more
- Cdkn1b: (TS26, western) PMID:23071090; (TS26, western) PMID:40593704; 5 more
- Cdkn1c: (TS19, immunohistochemistry) PMID:11677056; (TS22, RT-PCR) PMID:20168089; 16 more
- Cdkn2a: (TS20, immunohistochemistry) PMID:35159350; (TS17, RT-PCR) PMID:35159350; 11 more
- Cdkn2b: (TS26, western) PMID:23071090; (TS28, RT-PCR) PMID:9244355; 2 more
- Cdkn2c: (TS28, western) PMID:9244355; (TS28, northern) PMID:10498883; 1 more
- Cdkn2d: (TS27, RT-PCR) PMID:35159350; (TS22, RT-PCR) PMID:35159350; 8 more
- Cdnf (cerebral dopamine neurotrophic factor): (TS28, RT-PCR) PMID:17611540; (TS28, western) PMID:17611540
- Cdo1: (TS22, RNA in situ) PMID:26119969; (TS22, RNA in situ) PMID:14681479; 3 more
- Cdr1os: (TS28, RT-PCR) PMID:29887379
- Cds2 (CDP-diacylglycerol synthase 2): (TS28, northern) PMID:16023307
- Ceacam1: (TS28, RT-PCR) PMID:11284729
- Cebpb (CCAAT/enhancer binding protein beta): (TS26, western) PMID:23266643
- Cebpd: (TS26, RT-PCR) PMID:27694478; (TS28, northern) PMID:12175512; 1 more
- Cebpz: (TS28, RT-PCR) PMID:8604343; (TS28, RT-PCR)
- Celf1: (TS27, RT-PCR) PMID:19075228; (TS28, western) PMID:11158314; 6 more
- Celf2 (CUGBP, Elav-like family member 2): (TS22, RT-PCR) PMID:27512039; (TS22, western) PMID:11158314; 6 more
- Celf4: (TS28, northern) PMID:12438720; (TS28, western) PMID:11158314
- Celsr1: (TS20, RT-PCR) PMID:32511952
- Celsr2: (TS28, RT-PCR)
- Cemip2: (TS28, northern) PMID:10767548; (TS15, RNA in situ) PMID:21896629
- Cenpc1: (TS28, RT-PCR) PMID:41666193; (TS23, RT-PCR) PMID:41666193
- Cenpf: (TS26, northern) PMID:10373470; (TS24, northern) PMID:10373470; 7 more
- Cenpo: (TS28, knock-in reporter) PMID:24194600
- Cenpu: (TS28, western) PMID:15116101; (TS28, northern) PMID:15116101; 1 more
- Cep126: (TS28, knock-in reporter) PMID:24194600
- Cep152: (TS28, western) PMID:35259752
- Cep164: (TS28, knock-in reporter) PMID:24194600; (TS20, knock-in reporter) PMID:31990917
- Cep20: (TS28, RT-PCR) PMID:33686659; (TS28, western) PMID:33686659
- Cep250 (centrosomal protein 250): (TS28, RT-PCR)
- Cep295nl: (TS28, RT-PCR) PMID:16985004
- Cer1: (TS28, RT-PCR)
- Cerk: (TS28, northern) PMID:11956206; (TS22, RNA in situ) PMID:14681479
- Cers5 (ceramide synthase 5): (TS28, knock-in reporter) PMID:24194600
- Ces1d: (TS21, RT-PCR) PMID:17198697; (TS24, RT-PCR) PMID:17198697
- Ces2g: (TS22, RNA in situ) PMID:14681479
- Cfap126: (TS28, RT-PCR) PMID:22153975
- Cfap144: (TS28, RT-PCR) PMID:30279523
- Cfap161: (TS28, RT-PCR) PMID:34172766
- Cfap20: (TS28, northern) PMID:8688464
- Cfap206: (TS28, RT-PCR) PMID:32376681
- Cfap276: (TS28, RT-PCR) PMID:31199454
- Cfap298: (TS17, RNA in situ) PMID:12466854; (TS28, RT-PCR) PMID:12466854
- Cfap410 (cilia and flagella associated protein 410): (TS17, RNA in situ) PMID:12466854; (TS28, RT-PCR) PMID:12466854
- Cfdp1: (TS28, northern) PMID:10415329; (TS16, immunohistochemistry) PMID:10415329; 1 more
- Cfi: (TS28, RT-PCR)
- Cfl1: (TS28, northern) PMID:11809832
- Cfl2: (TS28, northern) PMID:11809832
- Cflar: (TS15, immunohistochemistry) PMID:10894163; (TS17, immunohistochemistry) PMID:10894163
- Cftr: (TS28, RT-PCR) PMID:1377165
- Cgnl1: (TS17, RNA in situ) PMID:17462595; (TS15, RNA in situ) PMID:17462595
- Chac1: (TS28, RT-PCR) PMID:31202927; (TS28, RT-PCR) PMID:36539111; 3 more
- Chaf1b: (TS22, RNA in situ) PMID:14681479; (TS17, RNA in situ) PMID:12466854
- Chat: (TS22, RNA in situ) PMID:14681479
- Chd2: (TS22, RNA in situ) PMID:14681479; (TS28, RT-PCR) PMID:16810678
- Chd3: (TS28, northern) PMID:9407065
- Chd4: (TS28, knock-in reporter) PMID:24194600
- Chd7: (TS22, RNA in situ) PMID:30277262; (TS20, knock-in reporter) PMID:17334657; 1 more
- Chd8: (TS28, RT-PCR) PMID:27602517; (TS28, western) PMID:27602517; 1 more
- Chdh (choline dehydrogenase): (TS22, RNA in situ) PMID:14681479
- Chek1: (TS26, RT-PCR) PMID:27694478; (TS27, RT-PCR) PMID:27694478; 1 more
- Chic2: (TS28, knock-in reporter) PMID:24194600
- Chkb: (TS22, RNA in situ) PMID:14681479
- Chmp2a: (TS17, RT-PCR) PMID:37573008; (TS19, RT-PCR) PMID:37573008
- Chmp2b: (TS17, RT-PCR) PMID:37573008; (TS28, western) PMID:25698751; 3 more
- Chmp4b: (TS28, western) PMID:25698751; (TS19, western) PMID:37573008; 3 more
- Chmp4c: (TS28, knock-in reporter) PMID:24194600
- Chmp6: (TS17, RT-PCR) PMID:37573008; (TS17, western) PMID:37573008; 2 more
- Chmp7: (TS19, RT-PCR) PMID:37573008; (TS17, RT-PCR) PMID:37573008
- Chn1 (chimerin 1): (TS28, knock-in reporter) PMID:24194600
- Chodl: (TS17, RNA in situ) PMID:12466854
- Chpt1: (TS28, knock-in reporter) PMID:24194600
- Chrd: (TS15, RT-PCR) PMID:10331975; (TS28, northern) PMID:11401399; 11 more
- Chrdl1: (TS28, northern) PMID:11118896; (TS28, northern) PMID:11401399
- Chrm2: (TS18, RT-PCR) PMID:11448841; (TS21, RT-PCR) PMID:11448841; 1 more
- Chrm3: (TS22, RNA in situ) PMID:14681479
- Chrna2: (TS28, RT-PCR)
- Chrnb2: (TS22, RNA in situ) PMID:14681479
- Chst11: (TS22, RNA in situ) PMID:14681479
- Chst15: (TS22, RNA in situ) PMID:14681479
- Chst2: (TS22, RNA in situ) PMID:14681479; (TS28, northern) PMID:10435581; 1 more
- Chst3: (TS28, knock-in reporter); (TS28, RT-PCR)
- Chst4: (TS28, northern) PMID:10435581
- Chst7: (TS28, northern) PMID:10913333
- Chst8: (TS23, RNA in situ) PMID:21267068
- Chsy1: (TS22, RNA in situ) PMID:14681479
- Chtop: (TS24, immunohistochemistry) PMID:19858291
- Chuk: (TS28, RT-PCR)
- Cib1: (TS28, northern) PMID:10051332; (TS28, northern) PMID:17975111
- Cidec: (TS28, RT-PCR)
- Cilp (cartilage intermediate layer protein, nucleotide pyrophosphohydrolase): (TS28, RT-PCR) PMID:21880736
- Cilp2: (TS28, RT-PCR) PMID:21880736
- Cisd1: (TS28, immunohistochemistry) PMID:17376863; (TS28, western) PMID:17376863; 1 more
- Cish: (TS27, RT-PCR) PMID:27694478; (TS26, RT-PCR) PMID:27694478
- Cit: (TS28, northern) PMID:8543060
- Cited1 (Cbp/p300-interacting transactivator with Glu/Asp-rich carboxy-terminal domain 1): (TS20, immunohistochemistry) PMID:23308048; (TS21, RNA in situ) PMID:9533950; 14 more
- Cited2: (TS11, RNA in situ) PMID:9533950; (TS22, knock-in reporter) PMID:21224256; 7 more
- Cited4: (TS17, RNA in situ) PMID:26238476; (TS28, northern) PMID:12504852; 2 more
- Ciz1: (TS28, northern) PMID:22366453; (TS28, RT-PCR) PMID:22366453; 1 more
- Ckap4 (cytoskeleton-associated protein 4): (TS28, knock-in reporter) PMID:24194600
- Ckm: (TS22, RNA in situ) PMID:14681479; (TS20, RT-PCR) PMID:25190801
- Ckmt1: (TS28, western) PMID:24587121; (TS28, RT-PCR) PMID:24587121
- Ckmt2: (TS28, RT-PCR) PMID:27166947; (TS28, RT-PCR) PMID:24587121; 3 more
- Clca1: (TS27, RT-PCR) PMID:16985003; (TS25, RT-PCR) PMID:16985003
- Clca2 (chloride channel accessory 2): (TS28, RT-PCR); (TS28, knock-in reporter)
- Clca3a1: (TS25, RT-PCR) PMID:16985003; (TS27, RT-PCR) PMID:16985003; 4 more
- Clca3a2: (TS28, RT-PCR) PMID:11483609; (TS28, RT-PCR) PMID:16985003; 2 more
- Clca3b: (TS25, RT-PCR) PMID:16985003
- Clcc1 (chloride channel CLIC-like 1): (TS28, knock-in reporter) PMID:24194600
- Clcn1: (TS25, RT-PCR) PMID:16985003; (TS28, RT-PCR) PMID:16985003; 1 more
- Clcn2: (TS27, RT-PCR) PMID:16985003; (TS28, RT-PCR) PMID:16985003; 1 more
- Clcn3: (TS27, RT-PCR) PMID:16985003; (TS28, RT-PCR) PMID:16985003; 3 more
- Clcn4 (chloride channel, voltage-sensitive 4): (TS28, RT-PCR) PMID:16985003; (TS27, RT-PCR) PMID:16985003; 1 more
- Clcn5: (TS28, RT-PCR) PMID:28077597; (TS28, RT-PCR) PMID:16985003; 2 more
- Clcn6: (TS28, RT-PCR) PMID:16985003; (TS27, RT-PCR) PMID:16985003; 1 more
- Clcn7: (TS27, RT-PCR) PMID:16985003; (TS28, RT-PCR) PMID:16985003; 1 more
- Cldn11: (TS17, RNA in situ) PMID:26238476
- Cldn12: (TS28, knock-in reporter) PMID:24194600
- Cldn24 (claudin 24): (TS28, RT-PCR) PMID:21276448
- Cldn25: (TS28, RT-PCR) PMID:26729464; (TS26, RT-PCR) PMID:26729464
- Cldn3: (TS28, RT-PCR) PMID:21276448
